Organism: Mus musculus
Source: miEAA, GO Annotations indirect mature

microRNAs (64):
mmu-miR-297b-5p, mmu-miR-1933-3p, mmu-miR-29a-3p, mmu-miR-338-3p, mmu-miR-466h-5p, mmu-miR-223-3p, mmu-miR-30e-5p, mmu-miR-136-5p, mmu-miR-297a-5p, mmu-miR-126a-5p, mmu-miR-670-5p, mmu-miR-466j, mmu-miR-743a-3p, mmu-miR-743b-3p, mmu-miR-5114, mmu-miR-185-5p, mmu-miR-150-5p, mmu-miR-758-3p, mmu-miR-125b-5p, mmu-miR-669m-5p, mmu-miR-466o-3p, mmu-miR-466m-3p, mmu-miR-696, mmu-miR-466m-5p, mmu-miR-340-5p,
mmu-miR-1964-5p, mmu-miR-466f-3p, mmu-miR-146a-5p, mmu-miR-882, mmu-miR-5119, mmu-miR-128-3p, mmu-miR-471-3p, mmu-miR-5107-5p, mmu-miR-3057-3p, mmu-miR-188-3p, mmu-let-7a-5p, mmu-miR-125a-5p, mmu-miR-17-5p, mmu-miR-694, mmu-miR-675-3p, mmu-miR-3108-5p, mmu-miR-129-5p, mmu-miR-466n-3p, mmu-miR-351-5p, mmu-miR-3473a, mmu-miR-362-3p, mmu-let-7b-5p, mmu-miR-297c-5p, mmu-miR-15a-5p, mmu-miR-9-5p,
mmu-miR-466q, mmu-let-7e-5p, mmu-miR-377-3p, mmu-miR-717, mmu-miR-190a-5p, mmu-miR-434-3p, mmu-miR-466i-3p, mmu-miR-21a-5p, mmu-miR-1192, mmu-miR-27a-5p, mmu-miR-495-3p, mmu-miR-329-3p, mmu-miR-3097-3p, mmu-miR-488-3p

microRNA set: 3'-UTR-mediated mRNA destabilization (GO:0061158)
